# TG(24:1(15Z)/18:0/20:4(8Z,11Z,14Z,17Z))

Organism: Homo sapiens
Source: Harmonizome dataset HMDB Metabolites of Enzymes
Set type: metabolite
Association: protein-metabolite associations by manual literature curation
Measurement: association by literature curation

Genes (34):
APOA1, APOA4, APOA5, APOB, APOC3, APOE, CD36, CEL, CES1, CETP, CPT1A, CPT1B, CPT2, DGAT1, DGAT2, LIPA, LIPC, LIPE, LIPF, LIPG, LPL, MGLL, MOGAT1, MOGAT2, MOGAT3,
MTTP, P4HB, PLB1, PNLIP, PNLIPRP1, PNLIPRP2, PNPLA3, PNPLA4, SLC27A1

Link: http://www.hmdb.ca/metabolites/HMDB51976
